# neurodevelopmental disorder with midbrain and hindbrain malformations

Organism: Rattus norvegicus
Source: Alliance of Genome Resources disease annotations
Evidence codes: IEA electronic annotation

A syndromic intellectual disability characterized by mild microcephaly, midbrain-hindbrain malformations, decreased reflexes, impaired fine motor movements, and variable dysmorphic features that has material basis in homozygous mutation in the ARHGEF2 gene on chromosome 1q22.

Associated genes (1):
- Arhgef2 (Rho/Rac guanine nucleotide exchange factor 2): implicated via orthology, IEA based on ARHGEF2 (Hsa), Arhgef2 (Mmu)

Identifier: DOID:0080312
Synonyms: ARHGEF2-RELATED CONDITION; NEDMHM
Parent terms: is a autosomal recessive disease; is a syndromic intellectual disability; is a Nervous System Malformations
